Organism: Drosophila melanogaster
Source: Alliance of Genome Resources disease annotations
Evidence codes: IEA electronic annotation

Associated genes (2):
- cocoon (cocoon): implicated via orthology, IEA based on TARDBP (Hsa), Tardbp (Mmu)
- TBPH (TAR DNA-binding protein-43 homolog): implicated via orthology, IEA based on TARDBP (Hsa), Tardbp (Mmu)

Disease: frontotemporal dementia 2
A frontotemporal dementia characterized by variable phenotypic expression typically including social, behavioral, or language deterioration, rather than memory or motor deficits and the presence of TARDBP-positive inclusions that has material basis in mutation in the GRN gene on chromosome 17q21.31.
Identifier: DOID:0060672
Synonyms: frontotemporal dementia with TDP43 inclusions, GRN-related; frontotemporal lobar degeneration with ubiquitin positive inclusions; FTD2; FTD-GRN; FTD-PGRN; FTDU
Parent terms: is a autosomal dominant disease; is a autosomal recessive disease; is a frontotemporal dementia
